# Progesterone-mediated oocyte maturation

Organism: Homo sapiens
Source: miEAA, miRPathDB KEGG mature

microRNAs (56):
- hsa-miR-365a-3p
- hsa-miR-503-5p
- hsa-miR-5003-5p
- hsa-miR-378a-3p
- hsa-miR-29b-3p
- hsa-miR-124-3p
- hsa-miR-10b-3p
- hsa-miR-141-3p
- hsa-miR-125b-5p
- hsa-miR-1268a
- hsa-miR-497-3p
- hsa-miR-152-3p
- hsa-miR-143-3p
- hsa-miR-585-3p
- hsa-miR-4539
- hsa-miR-518c-5p
- hsa-miR-494-3p
- hsa-miR-448
- hsa-miR-451a
- hsa-miR-139-5p
- hsa-miR-4310
- hsa-miR-4799-3p
- hsa-miR-125a-5p
- hsa-miR-376a-3p
- hsa-miR-22-3p
- hsa-miR-19a-3p
- hsa-miR-34a-5p
- hsa-miR-223-3p
- hsa-miR-185-3p
- hsa-miR-9-3p
- hsa-miR-885-5p
- hsa-miR-6764-3p
- hsa-miR-7-5p
- hsa-miR-638
- hsa-miR-624-5p
- hsa-miR-497-5p
- hsa-miR-1268b
- hsa-miR-126-3p
- hsa-miR-5588-5p
- hsa-miR-203a-3p
- hsa-miR-4643
- hsa-miR-7157-5p
- hsa-miR-132-3p
- hsa-miR-23b-3p
- hsa-miR-196b-5p
- hsa-miR-450a-2-3p
- hsa-miR-4720-5p
- hsa-miR-193b-3p
- hsa-miR-29a-3p
- hsa-miR-4689
- hsa-miR-422a
- hsa-miR-4508
- hsa-miR-668-3p
- hsa-miR-184
- hsa-miR-550a-3p
- hsa-miR-6824-3p
